# Phorbol 12-myristate 13-acetate

Organism: Homo sapiens
Source: DSigDB
Evidence: PubChem bioassay activity

Targets (1):
- STK33 (serine/threonine kinase 33)
